Mitochondrially encoded transfer RNAs (MT-T)
Homo sapiens, HGNC gene groups

References: PMID:7219534.

Identifier: HGNC group 843
Parent terms: subgroup of Transfer RNAs (TR); subgroup of Mitochondrially encoded RNAs

Members (22):
MT-TA MT-TC MT-TD MT-TE MT-TF MT-TG MT-TH MT-TI MT-TK MT-TL1 MT-TL2 MT-TM MT-TN MT-TP MT-TQ MT-TR MT-TS1 MT-TS2 MT-TT MT-TV MT-TW MT-TY
